GO term: steryl deacetylase activity
Species: Schizosaccharomyces pombe
Database: Gene Ontology annotations
Description: Catalysis of the hydrolysis of an acetyl group or groups from an acetylated sterol.
Identifier: GO:0034084
Synonyms: sterol deacetylase activity; steryl acetyl hydrolase activity
Parent terms: is a hydrolase activity; is a deacetylase activity
Aspect: molecular function
Evidence codes: ISO sequence orthology

Genes annotated directly (1):
- say1 (sterol deacetylase Say1): enables, ISO
